# camera-type eye photoreceptor cell fate commitment

Organism: Mus musculus
Source: Gene Ontology annotations
Aspect: biological process
Evidence codes: IMP mutant phenotype

The process in which the developmental fate of a cell becomes restricted such that it will develop into a photoreceptor cell in a camera-type eye.

Genes annotated directly (1):
- Ihh (Indian hedgehog): acts upstream of or within, IMP PMID:18582859

Further genes annotated to more specific terms (1):
Casz1

Identifier: GO:0060220
Parent terms: is a eye photoreceptor cell fate commitment; part of camera-type eye photoreceptor cell differentiation
Child terms with annotated genes: retinal rod cell fate commitment (1)
